Bovine coronavirus (strain LSU-94LSS-051): curated Gene Ontology annotations
Source: UniProt-GOA
Evidence codes: ISS sequence or structural similarity

sialate O-acetylesterase activity (molecular function, GO:0001681)
- HE (Hemagglutinin-esterase): enables, ISS
